Gene set: JHOS2
Species: Homo sapiens
Database: Harmonizome dataset CCLE Cell Line Gene CNV Profiles
Description: A immortal human ovary-derived fibroblast cell line cell that has the characteristics: Ovary serous adenocarcinoma. Said CA125, CA15-3 producing. (Cell Line Ontology, CLO_0051440)
Set type: cell line
Association: gene-cell line associations by copy number variation of gene across cell lines
Measurement: copy number variation by microarray

High copy number (1152):
HSBP1, CFAP210, PHOSPHO2, PPIG, KLHL41, CERS6-AS1, MIR4774, BBS5, FASTKD1, SPC25, G6PC2, DHRS9, NOSTRIN, ABCB11, CERS6, OSGIN1, MBTPS1, NECAB2, SLC38A8, LINC01004, TDRD7, TMOD1, XPA, NCBP1, CCDC180,
SUGT1P4-STRA6LP-CCDC180, MLYCD, LOC286359, KLHL23, PHOSPHO2-KLHL23, MIR4510, DPH6-DT, ENGASE, CSNK1A1P1, LOC145845, MIR3942, ANP32AP1, LGALS3BP, TIMP2, USP36, CEP295NL, SSB, METTL5, DCAF17, METTL8, GORASP2, GAD1, LINC01124, SP5, MYO3B,
CYTH1, PRKCD, CACNA1D, TKT, TPD52L2, ABHD16B, DNAJC5, MIR647, MIR1914, UCKL1, MIR941-3, MIR941-2, MIR941-1, MIR941-4, SCN1A, GALNT3, TTC21B-AS1, LOC100506124, TTC21B, SCN3A, XIRP2, SCN7A, B3GALT1, CT45A6, STK39,
LRP2, TMEM263, MTERF2, POLR3B, LOC100505978, RIC8B, RFX4, LOC100287944, GJD2, KATNBL1, EMC7, PGBD4, DCP1A, TSTD2, HSP90AA1, FICD, ISCU, SART3, CMKLR1, FOXN4, USP30-AS1, SVOP, DAO, ALKBH2, USP30,
UNG, WSCD2, SSH1, MMAB, FAM222A, FAM222A-AS1, MVK, ACACB, MEIS2, ZNF770, AQR, LPCAT4, NUTM1, EMC4, NOP10, SLC12A6, CENPW, ACTC1, CDIN1, TRMT11, METRNL, HINT3, CYBRD1, CANT1, C1QTNF1-AS1,
C1QTNF1, PRDM4, ASCL4, PWP1, UBR3, TLK1, CSRNP3, CDH13, RFT1, STIMATE-MUSTN1, STIMATE, MUSTN1, ITIH3, ITIH4, ART5, RHOG, PGAP2, MIR4687, SLC27A6, SCN2A, SAGE1, CT45A2, CT45A5, CT45A3, KDM2B,
RTL4, CHRNA10, CRY1, ART1, MIR138-1, ABHD5, AVEN, CHRM5, TMCO5B, HEY2, LOC643623, NUP98, CORO1C, SELPLG, TMEM119, KCTD10, UBE3B, MSANTD1, HTT, RGS12, TAF1B, DPH6, LOC728739, SLC25A12, DYNC1I2,
STAB1, NT5DC2, UQCC5, SNRK, SNRK-AS1, ANO10, RRM1, STIM1, LOC100499484, LOC100506082, CT45A1, POC5, GREM1, DYNC1H1, FMN1, POMGNT2, GASK1A, LOC728730, ERCC6L2, PHF7, NISCH, SEMA3G, TNNC1, TRPC2, ABTB3,
LOC283710, FAN1, MTMR10, MIR211, KLF13, OTUD7A, SLC6A14, AGTR2, CT83, SCN9A, MIR1911, MIR1298, GOLGA8B, HERC2P10, YWHAQ, SS18L2, VIPR1, SEC22C, WHAMMP1, HIGD1A, CYP8B1, ACKR2, NKTR, ZNF662, KRABD1,
ZBTB47, KLHL40, CCDC13-AS1, CCDC13, HHATL, MYO1H, RAP2C, LYZL4, TRPM1, CPSF3, ITGB1BP1, IAH1, APRG1, TRPC5, TRPC5OS, WDR44, MIR1277, ZCCHC12, DOCK11, LONRF3, SNORA35, MIR1912, MIR448, MIR764, MIR1264,
LINC00691, SCG5, NR1D2, PABIR2, ADAM17, GOLGA4, ZACN, EXOC7, ARHGAP36, ENOX2, IGSF1, STK26, OR13H1, HS6ST2-AS1, MBNL3, UBE2E2, CIZ1, LCN2, BBLN, CCK, THRB-AS1, MIR4792, THRB, DCX, CAPN6,
APPBP2, NKIRAS1, RPL15, UBE2E1, ALG13, AMOT, MIR4329, IL13RA1, INTS6L, MIR18B, MIR92A2, MIR106A, MIR363, MIR20B, MIR19B2, CCDC160, HPRT1, PHF6, PABIR3, MIR450A1, MIR450A2, MIR424, MIR503, MIR450B, MIR542,
MIR503HG, MOSPD1, SMIM10, RTL8B, RTL8C, SGO1-AS1, SGO1, RAB5A, EFHB, PP2D1, PLAC1, LINC00629, LINC00693, PTGES2-DT, PTGES2, SLC25A25-AS1, RARB, GALR2, GPC6, GPR119, SLC25A14, RBMX2, RAB33A, ZNF280C, FRMD7,
OSBPL10-AS1, TFDP3, USP26, GPC4, KIDINS220, GRIA3, SRP68, VENTXP7, ARL5A, EPM2AIP1, DCLK3, TRANK1, CCDC166, LINC02878, MAPK15, GADL1, LRRFIP2, MLH1, MIR128-2, SERTM2, LHFPL1, LOC100129520, ACTRT1, MCTS1, C1GALT1C1,
CUL4B, CT47A7, CT47A4, CT47A3, CT47A2, CT47A1, CT47A9, CT47A8, GLUD2, CT47B1, CT47A6, CT47A5, CT47A12, CT47A11, CT47A10, TMEM255A, STEEP1, SOWAHD, SLC25A5-AS1, UPF3B, ZBTB33, RPL39, UBE2A, NDUFA1, SNORA69,
ATP1B4, MIR766, SEPTIN6, NKRF, RHOXF1, RNF113A, PGRMC1, SLC25A5, NKAPP1, PLS3, ZNF75D, SMIM10L2A, VILL, MIR26A1, CDK3, ARHGAP11A, NEK10, ASAP2, ETDB, RTL8A, SMIM10L2B, SLC4A7, EOMES, KAT2B, OXSM,
NGLY1, LINC00692, TOP2B, MIR4442, EEIG1, NAIF1, SLC25A25, TGFBR2, SMARCA1, BCORL1, APLN, ELF4, XPNPEP2, AIFM1, SASH3, OCRL, STT3B, GPC3, FIRRE, TRAK1, MOBP, EVPL, MIR4791, LRRC3B, EIF1B,
CACNB4, PLCD1, DLEC1, ACAA1, OXSR1, MYD88, STAM2, SLC22A13, SLC22A14, MBOAT2, PAK3, STAC, ZNF707, CT55, LINC02249, DCAF12L2, KIAA1210, SLC25A43, LAMP2, RBMXL3, IL13RA2, HTR2C, LUZP4, ZNF449, TEN1-CDK3,
TEN1, ENTPD3-AS1, ENTPD3, ZNF620, ZNF621, ZNF619, RPL14, AZI2, CMC1, GPD1L, CHRNA7, CX3CR1, CCR8, XIRP1, GORASP1, TTC21A, SLC25A38, WDR48, SNORA6, SNORA62, RPSA, GCM1, CSRNP1, ZNF860, RIF1,
MIR4773-2, MIR4773-1, TNFAIP6, NMI, RBM43, XIAP, OSBPL10, STAG2, NEB, UTP14A, ZDHHC9, LOC100507424, RHNO1, FOXM1, TMPPE, CNOT10, SUSD5, CRTAP, CCR4, UBP1, GLB1, TRIM71, FBXL2, PRPF40A, FHL1,
MMGT1, SLC9A6, KCNH8, PDCD6IP, PRR32, ITGA9, DCAF12L1, KLHL13, NKAP, LRCH2, LOC574538, SLC6A12, ZNF385D, SATB1, CLASP2, CMTM6, DYNC1LI1, CMTM8, CMTM7, ARPP21, ZCWPW2, ULK4, LOC283440, NRIP2, ITFG2,
FKBP4, SCN10A, ACVR2B-AS1, ACVR2B, CACNA1C-AS1, THOC2, SCN5A, EXOG, XYLB, HS6ST2, CACNA1C-IT3, MAP7D3, ADGRG4, EIF1B-AS1, ARL6IP6, SRD5A1P1, F9, LINC00632, SOX3, CDR1, MIR504, FGF13-AS1, FGF13, PRMT8, CRACR2A,
MYRIP, TSPAN9, ASB17, DNAJB4, B4GALNT3, GIPC2, LDOC1, CHRFAM7A, SCN11A, SH2D1A, CACNA1C-AS4, TULP3, IFI44, IFI44L, PTGFR, FMNL2, DCP1B, LINC00940, MIR3649, LINC00942, FBXL14, WNT5B, ARHGEF6, CD40LG, MIR934,
MIR505, LINC00892, CXorf66, GPR101, ZIC3, MIR320D2, ZNF34, ATRNL1, ZNF251, PPP1R16A, LRRC24, LRRC14, C8orf82, ARHGAP39, RECQL4, SLC33A2, GPT, RNU5D-1, RNU5E-1, UPK3A, SIRAL2, AKAP14, RBMS3, MSH4, SNORD45A,
SNORD45C, RABGGTB, SNORD45B, ACADM, PIGK, MIR3714, MAGEC2, SPANXD, SLC52A2, FBXL6, MIGA1, LOC100128714, DAZL, FUBP1, SLC44A5, NEXN, SLC39A4, ZBED4, VPS28, SLC6A10P, CPSF1, MIR939, MIR1234, ADCK5, TONSL,
LRTM2, BRS3, HTATSF1, VGLL1, C8orf33, ZNF517, RPL8, COMMD5, ZNF7, PLCL2, ADIPOR2, ZNF250, CTNNB1, FPGT, ERICH3, SPANXC, LHX8, ADGRL2, ZZZ3, LOC339862, FOXH1, USP33, ZNF16, KIFC2, ADGRL4,
NINJ2, CCDC77, SPANXB1, NR4A2, KDM5A, MAGEC3, LOC100144595, TBC1D5, RPRM, DPH3, OXNAD1, ST6GALNAC3, TMED10P1, ZNF252P-AS1, ATP11C, ZNF252P, RAD52, ST6GALNAC5, ZNF385B, RBFOX3, IL17REL, GPD2, SPANXN4, MAGEC1, FIGN,
KCNJ3, ZFTRAF1, PIM3, CRELD2, RFTN1, REPS2, MARCHF7, CD302, CACNA2D4, MIR890, MIR891A, MIR891B, MIR888, MIR892A, MIR892B, SLITRK2, SNORD61, RBMX, COLQ, MIR4270, METTL6, EAF1, MCF2, UOX, SAMD13,
DNASE2B, HACL1, MIR570, SH3BP5-AS1, COL6A4P1, NR2C2, CAPN7, RBSN, FGD5-AS1, MRPS25, SH3BP5, FGD5, ZNHIT6, WDR45B, CCN1, SDHAP2, WDSUB1, SPANXN1, SPANXN2, SLITRK4, UBE2NL, ALG12, ZNF750, GRB14, SLC6A6,
MIR514A1, CCDC174, NARF, CYBC1, XPC, LSM3, CHCHD4, TMEM43, MIR563, FN3K, AK5, GNG5, RPF1, CTBS, SSX2IP, LINC01555, ANKRD28, RYR3, FN3KRP, PRKACB, BTD, MCOLN2, LPAR3, RAB40B, LOC100288637,
ITFG1, ACVR1C, ERMN, MIR4785, FOXK2, FMR1, FMR1-AS1, FMR1NB, TTLL7, ODF2L, CLCA2, WNK1, RFNG, SPANXN3, PSMD14, TBR1, SLC4A10, COL24A1, SLC38A11, SNORA70F, MIR510, BAZ2B, GRIP2, LINC01140, TBCD,
LMO4, HEXD, UTS2R, MGC27382, MYADML2, ASPSCR1, NOTUM, STRA13, ERC1, MCOLN3, MIR3679, FAM194C, MAFG, SIRT7, PYCR1, MAFG-AS1, PCYT2, NPB, MIR4423, HS2ST1, DNAI3, NPTX1, LOC646626, BCL10, SYDE2,
C1orf52, CYTIP, ACVR1, GALNT5, MIR548I4, TANC1, P4HB, ALYREF, ARHGDIA, CEP131, NDUFAF8, TEPSIN, CLCA4, DPP4, GCG, LRRC45, DCXR, RAC3, CLCA1, FASN, GPS1, DUS1L, PPP1R27, GCGR, MCRIP1,
TEX19, CD7, SECTM1, TANK, IFIH1, FAP, GCA, BAIAP2, ENDOV, MIR4730, MIR506, MIR507, MIR508, FGD5P1, MIR509-2, MIR509-1, MIR509-3, COL18A1, LINC01364, TAS2R43, VGLL4, TYW3, TNNI3K, FPGT-TNNI3K, ANAPC11,
PLA2R1, SH3GLB1, WNT7A, TMEM105, LINC00482, CLCA3P, GBP3, GALNT13, SLC25A10, MRPL12, SLC38A10, HDAC11, MIR3186, SELENOF, NUP210, CHMP6, BAIAP2-DT, TPRXL, MIR548M, MIR338, MIR1250, MIR657, MIR3065, LOC100294362, MIR514B,
RNF213, CCDC148-AS1, KCNH7, MKRN2, OGFOD3, TAF9B, TAMM41, SGSH, SLC26A11, MKRN2OS, TSEN2, TIMP4, SYN2, PPARG, MIR4740, DAPL1, CTDSPL, CCDC148, ARL16, HGS, TSPAN10, PDE6G, OXLD1, CCDC137, TMEM40,
LCK, SYBU, FBLN2, FAM229A, MARCKSL1, TSSK3, BSDC1, ATG7, MIR4254, TBX22, TENT5D, P2RY10, ITM2A, MIR4328, LPAR4, RTL3, GPR174, CYSLTR1, UPP2, IQSEC3, CRYZ, ACTG1, PKP4, RBMS1, ITGB6,
KPNA6, DCDC2B, CCDC28B, EIF3I, IQCC, FAM167B, TMEM234, MTMR9LP, TXLNA, RPL32, SNORA7A, CAND2, HDAC1, ZBTB8B, MUC20, LINC00620, RBMXL1, GTF2B, KYAT3, ADGRB2, IQSEC1, PKN2, QTGAL, COBLL1, CSMD2-AS1,
HMGB4, GBP1, NCKAP5, C1orf94, EBAG9, GBP5, GBP1P1, GBP6, PGK1, LRRC8B, NAT10, GBP7, GBP2, TMEM39B, NPLOC4, FNDC5, S100PBP, TEAD4, STAT1, FSCN2, FAAP100, KHDRBS1, MIR4739, GAA, EIF4A3,
TSLIG1, CARD14, SH3BGRL, HMGN5, NABP1, SNORD96B, MIR3978, NXT2, ABTB2, GBP4, SPOCD1, ZBTB8A, HPCA, TMEM54, ALDH8A1, ASF1A, NAP1L3, FAM133A, MCM9, CCDC57, MIR3605, RBBP4, C1orf216, CLSPN, MIR514A3,
MIR514A2, TRIM62, AK2, AZIN2, NHSL3, YARS1, SYNC, BRWD3, MAGT1, ATP7A, PGAM4, COX7B, NEMP2, LINC02877, STAT4, SFPQ, MIR548B, NCDN, ENPP7, KIAA0319L, GLS, TMEM164, KCNE5, GUCY2F, RNF19B,
MFSD6, PCGEM1, LOC390705, CAVIN2, ZNF362, ZSCAN20, INPP1, PHC2, ARHGEF26, PSMB2, AGO4, TFAP2E, CSMD2, GOLGA8A, PIR, PIR-FIGF, ATRX, ZMYM4, CBX2, CBX8, LOC285762, MYO1B, CACNA1C, TGIF2LX, CSNK1D,
ANKAR, PRH1-PRR4, PTP4A2, ACSL4, GJB5, GJB4, SLC16A3, ARHGEF26-AS1, LOC100287632, CEP57, MTMR2, DHX36, AGO1, TMEFF2, NAB1, FAM76B, SNHG5, SNORD50A, SNORD50B, FGF16, CBX4, PSMD10, CPXCR1, OSGEPL1, MIR1260B,
JRKL, ASNSD1, GPR149, CCDC82, SLC40A1, ORMDL1, EED, PMS1, SLC6A13, MID2, HIBCH, GJA4, GJB3, SYNCRIP, SNX14, RIPPLY2, CEP162, MRAP2, MIR548AL, ZMYM1, TMEM35B, LOC653160, CCDC89, TBX18, GJA1,
CREBZF, TMEM126A, TMEM126B, LRRIQ3, FAM184A, CCDC90B, TMEM135, MME, VSIG1, ATG4A, COL4A6, BRD7P3, CCDC40, CCDC83, IZUMO1R, JRKL-AS1, TEX13A, HIKESHI, CRIPTO3, CHRDL1, CFAP206, TSC22D3, TEKT2, COL8A2, ADPRS,
PRSS23, AKAP19, NT5E, PRSS35, CYB5R4, AGO3, PVALEF, HEPHL1, FZD4, LOC100506368, OR7E2P, ZMYM6, RPS6KA6, PRCP, CWC22, KLHL4, RAB38, PCF11, ANKRD42, SNORA70E, RAB30-DT, DDIAS, LOC100507537, ENDOD1, GPR83,
MIR4300, CYTOR

Low copy number (1702):
GAGE12C, CFP, EBP, SYP, CXorf58, GAGE1, GAGE5, GAGE4, GAGE6, TIMP1, NUCKS1, BPNT1, KLHL15, WDR13, USP9X, MIR135B, NYX, RIBC1, MIR664A, UBA1, INE1, USP11, MIR215, WNK3, TSR2,
BROX, MIRLET7F2, KISS1, GPKOW, GAGE13, CCDC185, RAB29, GAGE8, CCDC22, TASL, GNL3L, FAM177B, ZFX-AS1, WDR45, GLOD5, SYN1, SUPT20HL2, SUPT20HL1, TMCC2, MPC1L, MIA3, GOLT1A, AIDA, MIR98, FAM47C,
FAM120C, SCARNA23, TBC1D25, PIK3C2B, HHIPL2, PORCN, FOXP3, PTPN1, PPP1R3F, SSX5, SSX3, HSD17B10, LINC00628, TMEM81, PRDX4, ZFX, RUMY1, EIF2S3, GK, GAGE7, PFKFB1, WAS, XAGE3, SNORA11, FTSJ1,
ITIH6, UXT, BMP3, CDK18, CDK16, LOC284578, MAGED2, SMC1A, GAGE12H, GAGE12I, GAGE12J, GAGE12B, GAGE12D, GAGE12E, GAGE12F, GAGE12G, PLP2, ETNK2, ELK1, ELK4, LINC02817, LEMD1-AS1, REN, RBM3, ZNF182,
MED14, CACNA1F, PQBP1, DUSP10, DSTYK, SNORA36B, SOX13, HUWE1, SUV39H1, PRICKLE3, UXT-AS1, GAGE2D, TRO, NUAK2, FGD1, RBM10, LINC00303, TIMM17B, ERAS, MIR4769, GAGE2E, GAGE2A, GAGE2B, GAGE2C, ATP6AP2,
RBBP5, MAGEB2, MAGEB3, MAGEB1, MAGEB6, MAGEB4, CXorf38, TAB3, SAT1, SLC45A3, MIR194-1, NR0B1, CAPN8, PIM2, SLC35A2, PCSK1N, SLC41A1, DDX3X, GATA1, TAF1A, ARAF, SLC60A1, MAGIX, IARS2, SNORA11C,
FTHL17, NDUFB11, GPR34, LOC100132831, LOC284581, AVPR1B, ARX, LYPLAL1, LINC00210, TGFB2-AS1, RRP15, TGFB2, DYRK3, IL24, RASSF5, FCAMR, FCMR, IL10, IL20, IKBKE, PIGR, SRGAP2, PFKFB2, YOD1, CD55,
C4BPA, C4BPB, CR2, C1orf116, TRAF3IP3, C1orf74, IRF6, HSD11B1, G0S2, SERTAD4-AS1, SERTAD4, SYT14, KCTD3, LINC00467, TRAF5, RCOR3, BATF3, NENF, NEK2, PACC1, SNORA16B, PPP2R5A, RD3, RPS6KC1, GARIN4,
ATF3, TATDN3, FLVCR1-DT, FLVCR1, ANGEL2, VASH2, MIR3122, DTL, INTS7, AKAP13, CD34, MIR205HG, MIR205, MIR29C, MIR29B2, LOC148696, MAPKAPK2, IFNA7, EPRS1, LOC284379, IFNA10, MIR4260, SLC30A1, AURKAP1, MDM4,
SLC26A9, MIR502, RHEX, LINC01545, SLC38A5, KLHDC8A, TSPYL2, SPHKAP, DYNLT3, CFAP47, XK, PAGE4, PRAF2, MIR188, SPANXN5, HDAC6, ZNF674-AS1, APOO, MIR221, CYBB, ZNF674, FAM47B, MIR501, PCYT1B, RGN,
DCAF8L1, SLC30A10, PM20D1, SSX7, SSX1, SSX8P, RP2, GPR173, MIR532, CNTN2, DDX53, XAGE5, MIR362, H2AP, ZNF157, LEMD1, USP27X-DT, NUDT11, MAGED1, PPP4R3C, ZNF41, CCNB3, USP27X, MAGEB18, MAGEB10,
MAGEB16, HLX, MIR222, AKAP4, GSPT2, TFE3, CCDC120, PTCHD1, GPR82, GRIPAP1, CXXC1P1, KCND1, MIR500A, MIR500B, VENTXP1, JADE3, MIR660, BMP15, OTUD5, CAPN2, LYPLAL1-AS1, UTP25, LINC00538, PROX1, NSL1,
RNU5F-1, TLR5, LMTK2, MARCHF8, CAMK1G, TP53BP2, UBE2Q2P16, CENPF, ATP6V1B1, ZNF705D, LOC392196, OR2T3, LPGAT1, RAB3GAP2, LRRN2, IL19, CHST7, ZNF81, PAGE1, OTC, DGKK, KDM5C, MID1IP1, RPGR, NUDT10,
POLA1, PPP1R2C, PRRG1, IFNA16, LINC00113, LINC00842, C1orf115, EXOC4, PRAMEF11, LINC00314, DEFB130A, LOC100133267, FAM66D, USP17L2, USP17L7, PDK3, DCAF8L2, IQSEC2, SLC9A7, TMEM47, KRABD4, CUX1, SMYD2, KCNK2, DAZ2,
CD46, LINC00161, MTARC1, PLXNA2, MARK1, TSPAN7, MAOB, MAOA, MIR548F5, FUNDC1, NDP, CR1, ANXA4, COCH, LOC649330, HNRNPCL1, IFNA17, PPP1R15B, KCNH1, LINC01281, CASK, LANCL3, FAM47A, SUSD4, SLC24A2,
LOC145837, RPLP1, KIF23, RAB11A, BET1, GNG11, TFPI2, MIR4652, MIR489, MIR653, HEPACAM2, PEG10, SGCE, CASD1, COL1A2, C15orf61, IQCH-AS1, SKOR1, CALML4, CLN6, FEM1B, CTSE, PRAMEF2, GNGT1, IFNA5,
LCTL, SPATA17, ACOT9, DIPK2B, ANP32A-IT1, MIR4312, SPESP1, KLHL9, IGDCC4, IGDCC3, MIR4511, PARP16, DENND4A, SNAPC5, SNORD16, RPL4, SNORD18A, SNORD18C, SNORD18B, SCARNA14, TIPIN, CLPX, CILP, GATAD1, MIR4311,
MGC16142, PEX1, RBM48, SAMD9, SAMD9L, FAM133B, VPS50, LRRD1, AAGAB, IQCH, MAP2K5, PDCD7, EWSAT1, GLCE, GOLGA2P7, LOC440300, UBAP1L, KBTBD13, SPG21, ANKDD1A, RASL12, SLC51B, CR1L, PDK4, PON2,
ASB4, IFNA14, IFNA6, SMAD6, IFNA2, IFNA13, OR2T2, PPIB, SNX22, NFASC, PHF8, DUSP21, PIF1, PLEKHO2, SEM1, MIR591, DLX5, DLX6, DLX6-AS1, SDHAF3, DIS3L, NR2E3, ZNF257, ADPGK-AS1, SLC24A1,
DPP8, KRIT1, CALCR, CORO2B, ANKIB1, MTFMT, TMEM225B, ZSCAN25, ZNF655, ZKSCAN5, ZNF394, ZBED8L, TMEM130, MIR3609, HCN4, MIR629, TLE3, ARPC1B, PDAP1, PTCD1, BUD31, MYH16, PON3, ASNS, MGC72080,
CIAO2A, SNX1, TSPAN12, SSX6P, MIR1272, RBPMS2, LOC100506136, USP3, LARP6, THAP10, TAC1, EIF2D, SENP8, MIR4473, BCOR, HIGD2B, MIR630, GOLGA6B, BBS4, ANP32A, INTS14, PPP1R9A, CDK6, PON1, PCLAF,
SMURF1, ITGA11, HACD3, ZWILCH, ATP5MF, BRI3, CPSF4, ATP5MF-PTCD1, NPTX2, CYP3A5, CYP3A7, CYP3A7-CYP3A51P, KPNA7, ZNF789, LINC00593, LINC01000, ARPC1A, BHLHA15, REC114, INSYN1, CD276, TBC1D21, MLLT3, DAPK2, EFHC2,
CLCN5, ZNF630, OAZ2, TUSC1, USP3-AS1, FBXL22, CT62, LRRC49, ESRRG, HYAL6P, HYAL4, TMEM229A, LMOD2, ASB15, SPAM1, NDUFA5, TAS2R16, C2CD4A, C2CD4B, ADPGK, HEXA-AS1, HEXA, TMEM202, GRAMD2A, ZNF546,
PSMC4, ZNF780A, ZNF780B, FEZF1, FEZF1-AS1, DYRK1B, MIR4530, ZFP36, MED29, PAF1, LEUTX, LACTB, SUPT5H, DLL3, TIMM50, PLEKHG2, RPS16, LGALS14, SAMD4B, CLC, APH1B, PAQR5, PTPN14, MAP2K1, NOX5,
BAIAP2L1, PIAS1, TECPR1, LGALS16, LGALS17A, EID2B, LOC100129935, EID2, SELENOV, LGALS13, SAXO2, MEGF11, ZNF284, APOE, TOMM40, NECTIN2, STARD5, TMC3, MEX3B, MIR549A, MIR641, CFAP161, OCM2, LOC283731, ISLR2,
ISLR, STRA6, STOML1, GOLGA6A, IFNA22P, IFNA8, IFNA1, NPTN, LOXL1-AS1, BCL3, CEACAM16, MIR4531, CEACAM19, FBXO46, MPP7, CSNK1G1, SLC25A13, MIR642B, MIR642A, GJC3, TRIM4, OR2AE1, WASL, DKFZP434J0226, IGFL2,
MIR628, IQUB, PIGB, CHRNA5, CHRNA3, CHRNB4, LOC154872, VPS13C, FBL, RNF148, RNF133, TPM1, RPS27L, RAB8B, SLC13A1, CA12, HHAT, PPCDC, COX5A, RPP25, NEO1, GIPR, MIR31, SNRPD2, QPCTL,
IGSF23, CPEB1, TRRAP, TRIP4, SMAD3, RSPH6A, NEIL1, MIR631, MAN2C1, GOLGA6D, GOLGA6C, MIR4313, CIMAP1C, DNM1P35, COMMD4, SNX33, CSPG4, IMP3, SNUPN, WNT16, LOC100379224, ZNF225, ZNF224, ZNF234, MGC15885,
MIR190A, IDH3A, ZNF45, ZNF155, ZNF221, ZNF230, ZNF112, ZNF235, ZNF222, ZNF223, DMWD, DMPK, PLEKHA6, SERTAD1, SERTAD3, CBLC, TRAPPC6A, APOC4-APOC2, RELB, CLASRP, APOC4, APOC1, GEMIN7, APOC1P1, ZNF296,
PPP1R37, BCAM, APOC2, BLOC1S3, EXOC3L2, EFL1, ZNF180, CCNP, TTC9B, CEMIP, HIPK4, PRX, PLD3, ZNF229, LOXL1, IFNE, PIERCE2, LOC388553, SIX5, RCN2, TSPAN3, ZNF285, MIR330, EML2-AS1, EML2,
CPED1, ING3, GPR4, MICAL2, AZGP1P1, AZGP1, ZNF3, ZKSCAN1, ZSCAN21, MIR5692C2, CYP3A43, CYP3A4, DNAJA4, SKIC8, LOC645752, CRABP1, IGFL1, IGFL3, RSL24D1, RAB27A, HYKK, PSMA4, PYGO1, PRTG, CLPTM1,
LOC100506422, PKM, CELF6, SYMPK, MAP3K10, NANOS2, BCL2A1, ST20-AS1, FOXA3, ZFAND6, IRF2BP1, MYPOP, PRMT2IP, IGFL4, SCAMP5, ADAMTS7P1, GOLGA6L10, POLR2M, FAM90A10, FAM90A7, PTPRZ1, ACSBG1, FBXO22-AS1, FBXO22, PTPN9, UBE2Q2,
ZNF226, ZNF227, ZNF233, TMEM160, MIR320E, FKRP, STRN4, GARIN1A, KCP, RNA5SP244, MIR183, SMKR1, MIR182, MIR96, UBE2H, LOC100130705, ATP6V1F, CALU, OPN1SW, CCDC136, IRF5, NRF1, SLC1A5, LOC100505715, PVR,
CPA1, MIR335, MEST, CEP41, MESTIT1, KLHDC10, CPA2, SSMEM1, TMEM209, CPA5, TSGA13, KLF14, COPG2, MIR29A, MIR29B1, NOVA2, NKPD1, EDC3, CYP1A1, CLK3, LOC729739, CYP11A1, SEMA7A, IL16, AKT2,
TLNRD1, MESD, MIR4514, C19orf47, ABHD17C, CEACAM22P, CCPG1, POT1, LINC00597, HMG20A, C15orf40, RAMAC, DNAAF4, WHAMM, FSD2, SCARNA15, ZC3H4, ERCC1, POLR1G, UACA, PPM1N, FOSB, RTN2, PPP1R13L, COPS6,
SPATA45, LOC253044, SAE1, KCND2, TRAPPC14, GAL3ST4, CASTOR3P, STAG3, MIR4658, LAMTOR4, GPC2, PVRIG, CNPY4, MBLAC1, PNMA8B, PNMA8A, CTSH, MORF4L1, ADAMTS7, GPR37, IREB2, PARP6, RASGRF1, AASS, ST20,
LINC00927, BLVRB, LOC283692, LOC338963, AP3B2, HSP90AB4P, CCDC61, MIR769, PGLYRP1, ZNF280D, ARID3B, UBL7, UBL7-DT, SPDYE3, NRG4, SIN3A, SPAG11A, NPAS1, ARHGAP35, ZNF428, SRRM5, ZNF576, CADM4, TSPAN33, SMO,
TPI1P2, TNPO3, LOC407835, PTGIR, DACT3, GNG8, DACT3-AS1, PRKD2, SNAR-E, ZNF404, AP2S1, LOC91450, FOXB1, TBC1D2B, SH2D7, SLC25A37, CPA4, ZC3HC1, HILPDA, LMAN1L, ULK3, CPLX3, MIR4513, CSK, RBM28,
IMPDH1, PRRT4, MGC27345, LAMB3, GCNT3, SHKBP1, USH2A, DNAAF4-CCPG1, MEIS3, B9D2, EXOSC5, TMEM91, BCKDHA, TGFB1, MIR548AJ2, MIR4474, UFSP1, SRRT, TRIP6, EPHB4, TFR2, PCOLCE, MOSPD3, SLC12A9, ACTL6B,
SPACDR, MEPCE, PPP1R35, PMS2P1, TSC22D4, NYAP1, ZCWPW1, EPO, GNB2, GIGYF1, POP7, PILRA, PILRB, VASP, LINGO1, CADPS2, MIR3190, MIR3191, BBC3, INAFM1, TAF6, PPP5D1P, CCDC8, RFX7, FAM81A,
DYNC1I1, MIA-RAB4B, RAB4B-EGLN2, EGLN2, SNRPA, RAB4B, MIA, MIR184, ANKRD34C, PSG3, FAH, LOC283693, PXN-AS1, LEP, PXN, PLA2G1B, SIRT4, LINC00926, TYRO3P, ETFA, PSG8, STRIP2, ETHE1, LYPD3, ZNF575,
PHLDB3, KCNN4, IRGC, SMG9, PLAUR, LYPD5, IRGQ, PINLYP, DEFB4B, AHCYL2, BICDL1, SLTM, ZNF283, DEFB4A, NAPA-AS1, KPTN, NAPA, LRRC4, GCC1, FSCN3, PAX4, ARF5, SND1-IT1, AQP9, CYP1A2,
CCDC33, SELENOW, TPRX1, NOP53, SNORD23, CEACAM20, LTBP4, NMB, BNIP2, LINC00933, WDR73, SEC11A, ZSCAN2, SCAND2P, ALPK3, UBE2Q2P1, SLC8A2, AXL, B3GNT8, CYP2A13, ERICH4, DMAC2, CYP2S1, CYP2B7P, MIR4515,
BNC1, TM6SF1, RPLP0, VGF, AP1S1, NAT16, SERPINE1, MIR4653, RAB35, PLOD3, FIS1, ZNHIT1, MOGAT3, HDGFL3, CLDN15, MUC12, TRIM56, ACHE, SAP25, LRCH4, PCOLCE-AS1, FBXO24, MIR491, LYPD4, DMRTC2,
ARHGEF1, RPS19, CD79A, RABAC1, ATP1A3, KCNJ14, CYTH2, CCDC9, MARK4, CEACAM8, RASIP1, MAMSTR, TIPE3, FUT1, IZUMO1, FGF21, MIR4713, AP4E1, DCAF13P3, PPP5C, CKM, LOC646938, USP50, EMP3, TMEM143,
ODAD1, ZNF114, CARD8-AS1, FLNC, ONECUT1, LOC642423, ACTMAP, NUMBL, COQ8B, MTHFS, ST20-MTHFS, MINAR1, MINDY2, MIR593, MIR129-1, MSI1, LOC145783, ZNF800, MIR1178, PRKAB1, MIR592, MTARC2, ZNF541, MIR2116, CCNB2,
MUC17, C5AR2, C5AR1, CEACAM7, CEACAM21, CEACAM4, LEO1, METTL2B, GTF2A2, HNRNPUL1, CCDC97, MIR4498, AGFG2, MYL10, USP8, RLBP1, FANCI, ABHD2, RFC5, NTN5, DBP, CA11, GSTTP2, SPHK2, RPL18,
SOX17, OR11H1, CEACAM3, GRIK5, ZNF574, CEACAM6, PSTPIP1, LMTK3, NPBWR1, ALKAL1, PEBP1, MIR1266, AP4M1, BCL2L10, CEACAM1, MNS1, SYNGR4, KDELR1, HIF3A, SPPL2A, ARPP19, TRPM7, TMOD2, CABP5, PLA2G4C,
HSD17B14, BCAT2, ITPKC, TCEA1, TMED3, JAK2, SLC24A5, COX6A1, TRIAP1, GATC, SRSF9, CTXN2, TEX9, MYEF2, DYNLL1, NRAV, ARL4C, ZNF705B, TLN2, GABPB1-IT1, HDC, PRG1, TEX101, SH2B2, HRK,
EHD2, MIR4472-2, LDHAL6B, RNF111, EID1, CRX, CALM3, CEACAM5, BICRA, LINC-PINT, CYP2G1P, HNF1A-AS1, HNF1A, DTWD1, MIR548AP, ACADS, MIR4700, UNC119B, MLEC, MRPL15, LYPLA1, WSB2, OPA3, FGF7, SPACA4,
SACK1E, VSIG10, LOC100289561, PDE8A, GSK3A, ERF, ZNF526, GNB5, CXCL17, LYSMD2, GLDN, TMOD3, SCG3, DMXL2, SUDS3, MIR4285, SPDYE6, RP1, ATOSA, KCNA7, NTF4, LIN7B, CGB8, CGB5, CGB7,
CGB1, CGB2, SNAR-G1, SNAR-G2, CGB3, LHB, SNRNP70, RUVBL2, C19orf73, PLEKHA4, PPP1R15A, TULP2, ARIH1, ADAM10, PCMTD1, SPTBN4, AEN, MIR1179, MIR3529, MIR7-2, POP5, DUT, RNF10, AGBL1-AS1, KLHL25,
MIR1276, SULT2A1, MIR4712, GABPB1-AS1, HSPB8, SLC27A2, XRCC1, MAP1LC3B2, LINC00173, NEDD4, ELSPBP1, CEP152, CAMKK2, EFL1P1, DHX34, OASL, SH3GL3, SHROOM4, ATP6V1H, CARD8, CABP1, SND1, MIR4323, LOC100505622, SECISBP2L,
SULT2B1, MAPK6, DEDD2, RHOV, FBXO21, MIR93, MIR106B, MIR25, FTL, GYS1, DHDH, PACRG, ARMC10, LINC00052, NTRK3-AS1, MRPS11, MRPL46, DET1, ISG20, COQ5, MFGE8, CHAC1, DLL4, VPS18, CD177,
SNAR-C3, SNAR-C4, PCAT19, TMEM233, GATM, AFG2B, SPRING1, KMT2E-AS1, RINT1, EFCAB10, TBX3, P2RX4, GARIN1B, COPS8, PRAMEF1, FAM3C, SPPL3, ANXA2, CYP2F1, CYP2B6, RBMY3AP, SRPX, GCN1, RGS6, CIB2,
GRWD1, RB1CC1, NOS1, MYO5C, CNFN, LIPE, TMEM145, SPINT1, NUCB1, CCDC60, RGS20, MIR620, NAPEPLD, RPL19P12, DNAH7, TERB2, CDHR3, ZNF609, HAPLN3, KMT2E, GABPB1, SLC28A2, LINC00934, MIR147B, SLC30A4,
COXFA4L3, BLOC1S6, BSPH1, PML, LOC729911, TMPRSS11E, TBX5, TBX5-AS1, RNFT2, DISP2, ANAPC5, P2RX7, PEAK1, POU2F2, LRRC17, ACKR3, CARMIL1, ORAI2, C12orf43, OCIAD2, OPRK1, PHGR1, PPFIA3, CIC, PAFAH1B3,
PRR19, ANKRD63, PAK6-AS1, CCDC9B, PAK6, PPP1R14D, PLCB2, MKLN1, MCM7, GRIN2D, MYO5A, BAX, SYPL1, TCTN2, SLC26A5, PMPCB, PSMC2, SNAI2, DCC, DUOX1, DUOXA1, DUOXA2, ATXN7L1, DUOX2, FBXW8,
SORD, CYP19A1, HMGN2P46, SQOR, TRIM69, GBX2, RPUSD2, IVD, KNSTRN, MRPL42P5, CHST14, BAHD1, CGNL1, DNAJC2, SNRNP35, RILPL1, MIR3908, TMED2, DDX55, RILPL2, KMT5A, PRKRIP1, LOC100630923, BTBD1, COPS2,
NDUFAF4P1, MIR4716, SHC4, SLC10A4, MEGF8, EXD1, THBS1, BUB1B, DMRTA1, SRP14, SRP14-DT, DNM1P41, GOLGA6L5P, KLC3, RPAP1, LTK, LHFPL3-AS1, JMJD7, CLXN, ELL3, PIN4P1, SERF2, MIR1282, SERINC4, HYPK,
SERF2-C15ORF63, LOC100287846, PPDPFL, EIF3J, EIF3J-DT, CTDSPL2, DRC11, ASB18, LINC00293, ARNT2, ATP8B4, KNL1, GCHFR, RAD51-AS1, RMDN3, DNAJC17, ZFYVE19, RAD51, C15orf62, MIR4304, ARL6IP4, OGFOD2, RAB17, CDK2AP1, MTRFR,
EIF2B1, FBXL13, ZNF592, TMCO5A, LINC02915, HERC1, PRLH, INO80, MLXIP, OIP5-AS1, CHP1, FAM74A4, GPR176, SRPK2, ATP6V0A2, NDUFAF1, APOBEC3A, PLA2G4B, JMJD7-PLA2G4B, MIR4310, WDR72, ITPKA, TYRO3, MED13L, TMEM266,
MORN3, ST8SIA4, TCF12, ACAN, ALDH1A2, GOLM2, GALK2, WDR76, MFAP1, PDIA3, CATSPER2P1, MIR626, MGA, ZSCAN29, LCMT2, MAPDA, TUBGCP4, LINC01107, FBN1, RNF34, COL15A1, PITPNM2, LOC100507091, MPHOSPH9, CCDC32,
SLAIN2, SLC28A1, EPB42, CCNDBP1, TMEM62, OCIAD1, SAMTOR, MIR627, COL6A3, ORAI1, DIABLO, B3GNT4, VPS33A, OIP5, BMF, FSIP1, NUSAP1, RTF1, PSMD9, MYZAP, SETD1B, LINC01089, GCOM1, ORC5, SLC12A1,
MAPKBP1, SPRED1, RBM44, MAP1A, ASB1, CWH43, DPY19L2P2, ST18, LINC01239, SBNO1, TSLIG3B, RASGRP1, LINC02694, GTF2H3, UBR1, STARD9, HAUS2, LRRC57, CDAN1, SNAP23, TTBK2, GANC, VPS39, TMEM87A, ZNF106,
CAPN3, IL31, BCL7A, POTEM, HPD, LOC100133050, RHOF, NTRK3, LIG1, IFT54, FLJ43879, HIP1R, HCAR3, HCAR1, DENR, CCDC62, CIT, FRMD5, TGM7, TP53BP1, FAM227B, ESPNL, SCLY, CLIP1-AS1, LOC643387,
PER2, HES6, LOC151174, CLIP1, ABCB9, MYO1E, SYTL5, ICE2, ZAR1, LRRC43, TMEM120B, KIAA1217, UBE2V2, CCDC92, FRYL, FAM174A, PLA2G4D, SRRM4, SGSM3, CEBPD, LIPC, MIR2467, MCM4, VPS37B, HCAR2,
PATL2, KLHL30, ILKAP, ZCCHC8, CPEB2, SNAR-A2, SNAR-A12, SNAR-C5, SNAR-C1, SNAR-C2, SNAR-A1, SNAR-A13, TGM5, MYO9A, NFXL1, NIPAL1, LINC01097, LINC01096, NKX3-2, MIR5091, EIF2AK4, ZNF664, DNAH10, SPTBN5, TWIST2,
MIR4269
